Organism: Homo sapiens
Source: Harmonizome dataset Sanger Dependency Map Cancer Cell Line Proteomics
Set type: cell line
Association: gene-cell line associations by differential expression of genes across cell lines
Measurement: protein expression by mass spectrometry

Higher abundance (98):
ACADSB, ACTR1A, AFG2A, AFG2B, AGPS, AHCYL1, ALMS1, AP3B1, AP3M1, ARHGAP21, ASCC1, CBX8, CCDC106, CDC40, CLASP2, COQ5, CPSF1, CPVL, CRNKL1, CTBP2, CTR9, CYB5B, DHX15, DHX9, DRC11,
DYNC1H1, ECHDC1, EIF3A, ENTPD8, FBXO22, FLAD1, FLJ31662, GNPNAT1, GOT1, GSTM3, HAX1, HEATR1, HLTF, HNRNPA1, HSD17B11, IDE, IMP4, KIF1C, KIT, LGALS8, LOC105371637, LOC105372503, LOC105375484, ME2, MOV10,
MRPS6, MTX1, NLGN1, NME3, NUDT9, NUP107, NUP133, NUP160, NUP205, NUP88, NUP93, OXA1L, PAG1, PARG, PDCD11, PDS5A, PGAM1, PHC3, PHYH, PLIN2, PPP1R21, PRMT1, PSMB5, PSMD12, RANBP2,
RCL1, RPL13A, RPL18A, SACM1L, SAR1A, SCP2, SEC13, SEH1L, SF3B3, SLC4A2, SMAD3, SNUPN, SNX27, SYMPK, TBL3, TGM3, TJP1, TOM1L2, TRA2A, TRUB1, UBA1, UROD, VKORC1

Lower abundance (95):
- ABCB8 (ATP binding cassette subfamily B member 8)
- ACTBL2 (actin beta like 2)
- AGO4 (argonaute RISC component 4)
- AHNAK2 (AHNAK nucleoprotein 2)
- ANKH (ANKH inorganic pyrophosphate transport regulator)
- APIP (APAF1 interacting protein)
- APP (amyloid beta precursor protein)
- ARHGEF12 (Rho guanine nucleotide exchange factor 12)
- BIN1 (bridging integrator 1)
- C17orf75 (chromosome 17 open reading frame 75)
- CD58 (CD58 molecule)
- CD9 (CD9 molecule)
- CDK6 (cyclin dependent kinase 6)
- CFAP70 (cilia and flagella associated protein 70)
- COL5A2 (collagen type V alpha 2 chain)
- CRB2 (crumbs cell polarity complex component 2)
- CRBN (cereblon)
- CTDSPL2 (CTD small phosphatase like 2)
- DBH (dopamine beta-hydroxylase)
- ENDOG (endonuclease G)
- EPB41L1 (erythrocyte membrane protein band 4.1 like 1)
- EPS15 (epidermal growth factor receptor pathway substrate 15)
- ERCC6L (ERCC excision repair 6 like DNA helicase)
- FCHO1 (FCH and mu domain containing endocytic adaptor 1)
- FGFRL1 (fibroblast growth factor receptor like 1)
- FMNL3 (formin like 3)
- FUT8 (fucosyltransferase 8)
- GFPT2 (glutamine--fructose-6-phosphate transaminase 2)
- GNB1L (G protein subunit beta 1 like)
- GNG12 (G protein subunit gamma 12)
- HDHD2 (haloacid dehalogenase like hydrolase domain containing 2)
- HLA-F (major histocompatibility complex, class I, F)
- HLA-G (major histocompatibility complex, class I, G)
- ID1 (inhibitor of DNA binding 1)
- IGFBP7 (insulin like growth factor binding protein 7)
- INTS10 (integrator complex subunit 10)
- IRAK4 (interleukin 1 receptor associated kinase 4)
- JUNB (JunB proto-oncogene, AP-1 transcription factor subunit)
- KANK2 (KN motif and ankyrin repeat domains 2)
- LRRC8D (leucine rich repeat containing 8 VRAC subunit D)
- LRRFIP2 (LRR binding FLII interacting protein 2)
- MBNL1 (muscleblind like splicing regulator 1)
- MDC1 (mediator of DNA damage checkpoint 1)
- MED19 (mediator complex subunit 19)
- MED30 (mediator complex subunit 30)
- MEF2B (myocyte enhancer factor 2B)
- MIER1 (MIER1 transcriptional regulator)
- MPZL1 (myelin protein zero like 1)
- MUC3A (mucin 3A, cell surface associated)
- MYCBP (MYC binding protein)
- NDUFA7 (NADH:ubiquinone oxidoreductase subunit A7)
- NDUFAB1 (NADH:ubiquinone oxidoreductase subunit AB1)
- OR4E2 (olfactory receptor family 4 subfamily E member 2)
- OXCT1 (3-oxoacid CoA-transferase 1)
- PBRM1 (polybromo 1)
- PDP1 (pyruvate dehydrogenase phosphatase catalytic subunit 1)
- PEX26 (peroxisomal biogenesis factor 26)
- PLEK (pleckstrin)
- PLEKHA6 (pleckstrin homology domain containing A6)
- PPIF (peptidylprolyl isomerase F)
- PROCR (protein C receptor)
- PSMB9 (proteasome 20S subunit beta 9)
- PTBP2 (polypyrimidine tract binding protein 2)
- PWWP2A (PWWP domain containing 2A)
- RAC1 (Rac family small GTPase 1)
- RBBP7 (RB binding protein 7, chromatin remodeling factor)
- RBFOX2 (RNA binding fox-1 homolog 2)
- RCOR1 (REST corepressor 1)
- RHOA (ras homolog family member A)
- RHOXF1 (Rhox homeobox family member 1)
- RNASET2 (ribonuclease T2)
- RNF168 (ring finger protein 168)
- RPUSD3 (RNA pseudouridine synthase D3)
- S100A11 (S100 calcium binding protein A11)
- SH3KBP1 (SH3 domain containing kinase binding protein 1)
- SHMT2 (serine hydroxymethyltransferase 2)
- SLC30A1 (solute carrier family 30 member 1)
- SLC9A6 (solute carrier family 9 member A6)
- SMAD5 (SMAD family member 5)
- SMARCE1 (SWI/SNF related BAF chromatin remodeling complex subunit E1)
- SNIP1 (Smad nuclear interacting protein 1)
- SNRPE (small nuclear ribonucleoprotein polypeptide E)
- TACC1 (transforming acidic coiled-coil containing protein 1)
- TFAM (transcription factor A, mitochondrial)
- TIMM9 (translocase of inner mitochondrial membrane 9)
- TONSL (tonsoku like, DNA repair protein)
- TOP3B (DNA topoisomerase III beta)
- TPM1 (tropomyosin 1)
- TRAPPC6A (trafficking protein particle complex subunit 6A)
- TTC27 (tetratricopeptide repeat domain 27)
- TUBB2A (tubulin beta 2A class IIa)
- YAP1 (Yes1 associated transcriptional regulator)
- ZFP36L1 (ZFP36 like 1 zinc finger CCCH-type)
- ZFYVE16 (zinc finger FYVE-type containing 16)
- ZKSCAN1 (zinc finger with KRAB and SCAN domains 1)

Gene set: OVK-18
cell line derived from Ovarian Carcinoma Metastasis (Cell Model Passports, SIDM00238)
Link: https://cellmodelpassports.sanger.ac.uk/passports/SIDM00238
